Organism: Macaca mulatta
Source: Gene Ontology annotations
Aspect: biological process
Evidence codes: IBA biological aspect of ancestor; IEA electronic annotation

Genes annotated directly (1):
- SEC61A2 (SEC61 translocon subunit alpha 2): involved in, IBA; IEA

Genes annotated directly: involved in, IEA (4):
CROT, GNPDA1, ENPP1, ACOX1

Further genes annotated to more specific terms (241):
A0A1D5R147, A0A1D5RE69, A0A1D5RG69, A0A5F7Z7D4, A0A5F7ZCS3, A0A5F7ZJ50, A0A5F7ZTZ8, A0A5F8A282, A0A5F8AHJ1, A0A5F8AJS7, A0A5F8AKN5, A0A5K1VQ37, ACADM, ACO2, ADGRF5, ADPGK, AGL, AIFM2, ALDH1L1, ALDH1L2, ALDOA, ALDOB, ALDOC, ATG12, ATG2A,
ATG2B, ATG3, ATP5F1A, ATP5F1B, ATP5F1C, ATP5F1D, ATP5F1E, ATP5ME, ATP5MG, ATP5PF, ATP6, ATP8, BPGM, C12H2orf69, CHCHD5, COQ10A, COQ10B, COX1, COX2, COX3, COX4I1, COX4I2, COX5A, COX5B, COX6A2,
COX6C, COX7A1, COX7A2, COX7A2L, COX7B, COX7B2, COX7C, COX8A, COX8C, CS, CYC1, CYCS, CYTB, DHRS2, DLAT, DLD, DLST, ENO1, ENO2, ENO3, ENO4, ENOX2, EPM2A, ETFA, ETFB,
ETFDH, F6ZYK2, F7CRT4, F7G769, F7GMK9, FDX1, FDX2, FH, G6PD, GAA, GABARAPL1, GAPDH, GAPDHS, GBE1, GCK, GFPT1, GFPT2, GPI, GSK3B, GYG1, GYG2, GYS1, GYS2, H6PD, HK1,
HK2, HK3, HKDC1, IDH1, IDH2, IDH3A, IDH3B, IDH3G, IDNK, L2HGDH, LDHA, LDHAL6A, LDHAL6B, LDHB, LDHC, LEP, LOC694593, LOC696854, LOC696956, LOC696959, LOC700087, LOC701966, LOC702309, LOC704249, LOC705178,
LOC707227, LOC710798, LOC711326, LOC714548, LOC721639, LYRM7, MBD3, MDH2, MFN2, MIMS2, MT-CO2, MTFR1, MTFR1L, MTFR2, ND1, ND2, ND3, ND4, ND4L, ND5, NDOR1, NDUFA10, NDUFA11, NDUFA12, NDUFA5,
NDUFA7, NDUFA8, NDUFB2, NDUFB3, NDUFB6, NDUFB8, NDUFB9, NDUFC2, NDUFS1, NDUFS2, NDUFS3, NDUFS4, NDUFS6, NDUFS7, NDUFS8, NDUFV1, NDUFV2, NDUFV3, NHLRC1, NNT, NR1D1, NR4A3, OGDH, OGDHL, OXA1L,
PARP6, PDHA1, PDHA2, PDHB, PDHX, PFKFB2, PFKL, PFKM, PFKP, PGAM1, PGAM2, PGD, pgi, PGK1, PGK2, PGLS, PGM2, PHKA1, PHKA2, PHKB, PHKG1, PHKG2, PINK1, PKLR, PKM,
PLEC, POR, PPARGC1A, PPP1R3C, PRKAG2, PRPS2, PYGB, PYGL, PYGM, RB1CC1, RBKS, RPE, RPIA, SDHA, SDHAF2, SDHB, SDHC, SDHD, SHPK, SIRT3, SLC25A13, SLC25A51, STOML2, SUCLA2, SUCLG1,
SUCLG2, TALDO1, TKT, TOPORS, TPI1, UCP2, UGP2, UQCR11, UQCRB, UQCRH, UQCRQ, VPS54, WDR45B, WDR93, WIPI1, WIPI2

GO term: generation of precursor metabolites and energy
The chemical reactions and pathways resulting in the formation of precursor metabolites, substances from which energy is derived, and any process involved in the liberation of energy from these substances.
Identifier: GO:0006091
Parent terms: is a metabolic process
Child terms with annotated genes: glycolytic process (37); NADPH regeneration (16); pentose-phosphate shunt, non-oxidative branch (5); energy derivation by oxidation of organic compounds (219); electron transport chain (91)
